Organism: Canis lupus familiaris
Source: Gene Ontology annotations
Aspect: biological process
Evidence codes: IBA biological aspect of ancestor; IEA electronic annotation

Genes annotated directly (2):
- MAPK8IP2 (mitogen-activated protein kinase 8 interacting protein 2): involved in, IEA
- TH (tyrosine hydroxylase): involved in, IBA

Further genes annotated to more specific terms (3):
OXTR, SERPINA5, KLK14

GO term: mating behavior
The behavioral interactions between organisms for the purpose of mating, or sexual reproduction resulting in the formation of zygotes.
Identifier: GO:0007617
Synonyms: mating behaviour
Parent terms: is a reproductive behavior
Child terms with annotated genes: copulation (2); female mating behavior (1)
